iModulon: NtcA-3 iModulon
Species: Synechococcus elongatus PCC 7942
Database: iModulonDB, dataset elprecise300
Category: uncharacterized
Method: independent component analysis of an RNA expression compendium
Expression variance explained: 0.53%

Member genes:
- HTX97_RS00010
- Synpcc7942_0900
- Synpcc7942_1439
- Synpcc7942_1724
- Synpcc7942_1745
- Synpcc7942_1845
- Synpcc7942_2419
- Synpcc7942_2529
